rno04060 Cytokine cytokine receptor interaction
Rattus norvegicus, miEAA, miRWalk Pathways mature

microRNAs (9):
- rno-miR-382-5p
- rno-miR-21-5p
- rno-miR-494-3p
- rno-miR-290
- rno-miR-30c-5p
- rno-miR-30b-5p
- rno-miR-30a-5p
- rno-miR-30e-5p
- rno-miR-130a-3p
